# TG(18:1(11Z)/24:1(15Z)/18:3(9Z,12Z,15Z))

Organism: Homo sapiens
Source: Harmonizome dataset HMDB Metabolites of Enzymes
Set type: metabolite
Association: protein-metabolite associations by manual literature curation
Measurement: association by literature curation

Genes (34):
- APOA1 (apolipoprotein A1)
- APOA4 (apolipoprotein A4)
- APOA5 (apolipoprotein A5)
- APOB (apolipoprotein B)
- APOC3 (apolipoprotein C3)
- APOE (apolipoprotein E)
- CD36 (CD36 molecule (CD36 blood group))
- CEL (carboxyl ester lipase)
- CES1 (carboxylesterase 1)
- CETP (cholesteryl ester transfer protein)
- CPT1A (carnitine palmitoyltransferase 1A)
- CPT1B (carnitine palmitoyltransferase 1B)
- CPT2 (carnitine palmitoyltransferase 2)
- DGAT1 (diacylglycerol O-acyltransferase 1)
- DGAT2 (diacylglycerol O-acyltransferase 2)
- LIPA (lipase A, lysosomal acid type)
- LIPC (lipase C, hepatic type)
- LIPE (lipase E, hormone sensitive type)
- LIPF (lipase F, gastric type)
- LIPG (lipase G, endothelial type)
- LPL (lipoprotein lipase)
- MGLL (monoglyceride lipase)
- MOGAT1 (monoacylglycerol O-acyltransferase 1)
- MOGAT2 (monoacylglycerol O-acyltransferase 2)
- MOGAT3 (monoacylglycerol O-acyltransferase 3)
- MTTP (microsomal triglyceride transfer protein)
- P4HB (prolyl 4-hydroxylase subunit beta)
- PLB1 (phospholipase B1)
- PNLIP (pancreatic lipase)
- PNLIPRP1 (pancreatic lipase related protein 1)
- PNLIPRP2 (pancreatic lipase related protein 2 (gene/pseudogene))
- PNPLA3 (patatin like domain 3, 1-acylglycerol-3-phosphate O-acyltransferase)
- PNPLA4 (patatin like domain 4, phospholipase and triacylglycerol lipase)
- SLC27A1 (solute carrier family 27 member 1)

Link: http://www.hmdb.ca/metabolites/HMDB49380
